Organism: Homo sapiens
Source: Harmonizome dataset DisGeNET Gene-Disease Associations
Set type: disease
Association: gene-disease associations curated from genetic association studies
Measurement: genetic association by data aggregation from genome-wide association and other genetic association studies

Genes (35):
AGER, ANP32B, CAMP, CFTR, CRP, CXCL8, CYSLTR1, CYSLTR2, F2RL1, FOXP3, GABPA, HLA-DQB1, HMGB1, IL10, IL4, IRF3, MET, MT-CO2, MUC5AC, NFE2L2, NR1I2, NR3C1, POSTN, PTGER2, PTGS2,
S100A12, SLC52A1, SLC9A6, SPAG11A, SPAG11B, TGFB1, TNFSF11, TNFSF13, VEGFA, WDPCP

Gene set: Rhinosinusitis
Link: https://www.disgenet.org/browser/0/1/0/C0948780
